Organism: Drosophila melanogaster
Source: Gene Ontology annotations
Aspect: biological process
Evidence codes: IDA direct assay

Genes annotated directly (1):
- ttm50 (tiny tim 50): involved in, IDA (has input CalpA) PMID:32848200

Further genes annotated to more specific terms (3):
CG11857, CG6766, KdelR

GO term: protein localization to endoplasmic reticulum
A process in which a protein is transported to, or maintained in, a location within the endoplasmic reticulum.
Identifier: GO:0070972
Synonyms: protein localisation in endoplasmic reticulum; protein localization in endoplasmic reticulum; protein localization in ER
Parent terms: is a protein localization to organelle
Child terms with annotated genes: maintenance of protein localization in endoplasmic reticulum (3)
